Gene list: MAFF
Organism: Homo sapiens
Source: Harmonizome dataset ENCODE Transcription Factor Targets (part 3 of 4)
Set type: transcription factor
Association: target gene-transcription factor associations by binding of transcription factor near transcription start site of gene
Measurement: transcription factor DNA-binding by ChIP-seq
v-maf avian musculoaponeurotic fibrosarcoma oncogene homolog F. The protein encoded by this gene is a basic leucine zipper (bZIP) transcription factor that lacks a transactivation domain. It is known to bind the US-2 DNA element in the promoter of the oxytocin receptor (OTR) gene and most likely heterodimerizes with other leucine zipper-containing proteins to enhance expression of the OTR gene during term pregnancy. The encoded protein can also form homodimers, and since it lacks a transactivation domain, the homodimer may act as a repressor of transcription. This gene may also be involved in the cellular stress response. Multiple transcript variants encoding two different isoforms have been found for this gene. [provided by RefSeq, Jun 2009] (NCBI Entrez Gene Database, 23764)
Link: http://www.ncbi.nlm.nih.gov/gene/23764

Genes, continued:
DUSP9, HAO1, SIT1, MIR1179, MRPS17, MAP1A, PPP1R12A, EFCAB11, TRIAP1, ZBED11, TIMM22, G0S2, PLEKHG7, LAMP1, TOX3, NMNAT3, ZNF764, XPOT, PUM3, BRI3BP, SNPH, TTC29, DZANK1, ANKRD39, IFT172,
AGPAT1, FBXO42, MSN, GRM2, PPP1R12B, HNF4A, TSPYL2, FABP5P3, GPR141, ADD1, ZNF579, PCED1B, TMT1B, FNDC3B, PET100, SIGLEC9, TAAR9, PCBP1, NHERF1, PWP2, MED30, GGNBP2, VPS13D, FARSA, HNRNPA1,
CSNK2A1, LSMEM1, AZIN1, POLB, ZFAND2A, UNC5CL, SBDSP1, VTRNA1-3, UHRF2, BCAP29, ATP6V1B2, SPRR2D, HAVCR2, PAXIP1, HS3ST3B1, AP2A1, SLC39A6, KIF24, WARS1, PKD1L1, MIR3652, RABGGTB, MYH8, RTBDN, ADAM2,
PLS3, PMFBP1, ZSCAN30, AP4B1, NUDT4, IDH3G, ZW10, BRME1, GSTT1, CCNA2, SNX17, ZRANB2, FXYD3, PPME1, NDUFA6, MAT2B, HCAR3, ZFYVE16, RPL7L1, OR8B12, ZNF785, MEMO1, SNORD68, HMGCR, UBE2E3,
RNASE4, PRMT2IP, KIF20B, SGPP1, APOA5, USP38, RPA2, LIPT2, PCM1, CDC20B, LOC100287015, MIR505, AKAP8L, SERPINA10, OR5AK2, SLC25A3, RAB11B, CWC22, MAP4K3, SEC61A1, PIK3C2B, HYCC1, KIF25, CHTOP, PSMD3,
IRF9, PRPF6, SPRR2F, VIM, KMT2A, EIF4ENIF1, STAG1, USP9Y, PRP4K, BRICD5, TTC22, LOC100128531, INAFM1, OBI1, HNRNPH1, CARD9, QKI, CORO7-PAM16, SCAF8, ZMAT5, LY86, PDGFRL, CTSA, MESD, TCP11L2,
ZNF397, PAEP, REG1CP, STX12, BDH2, THAP7-AS1, FYRD1, PRKRA, MAEA, MED17, ARID4A, MRPL23-AS1, FANCF, MIR4258, ICAM1, GSTA1, RACGAP1, TMEM221, TIPARP-AS1, BRAP, MAFG, HEMK2, WWC2, SYTL1, STT3B,
C12orf43, PRC1, DNAJC8, EPCIP-AS1, MAN2A1, DNAJC18, CTDSP2, FBXO3, PRLR, XRCC4, SLC37A4, AGRP, SLC9B2, KBTBD6, GLRX3, UPF1, PCBP2, PGM2L1, CPNE6, INTS10, SLC33A2, CETN2, ZNF615, MIR1228, RSRC1,
RPL27, C5orf15, SIX4, ADAMTS4, CDCA3, FLJ23867, CAPNS1, FZD4, CDH6, SLC25A19, SNORA70D, ZFYVE1, UFC1, MZT1, LOC100286922, SIRT5, PPP2R1A, SLC51B, MIR3688-1, NMRAL1, ZNF737, CDC50A, CFAP90, H2AC20, ENTPD3-AS1,
MAP7D1, BOD1, RCAN3, PRIM1, ZC3HAV1, MTHFR, C1orf159, LMNB1, YTHDF3, MAF1, FUT4, MIR615, SLC25A27, TRA2B, ANKRD1, ZNF649, NXPE2, KDM4B, HINFP, TMEM167B, PRECSIT, NR2F2, DGCR6L, ARSF, NPC2,
DNAJA4, CCDC92, RNU12, HMGN1, F2R, LOC729506, U2AF1, GPALPP1, ERMP1, LMAN2, SSH2, SFRP4, MAPKAPK5-AS1, LINC02860, POLR1E, TPR, ZKSCAN4, MOCS2, RBL1, MRPL12, SEC24D, DNAAF10, EDN1, TMEM219, KCNJ12,
KRT75, KIF20A, UBE2S, NACA, AVL9, ELOF1, GAR1, THAP6, METTL18, LOC100129034, NRSN2, DENR, PAM16, PRX, AGT, PHLDB2, GNMT, MIR3158-1, QTMAN, CMIP, LRRN4, OR4M2, AGTRAP, PDE7A, EPOP,
PYCR2, SLC38A9, ZNF747, LOC100131347, KCNK1, DNAJB14, DNMT1, MRPL15, IDE, PGM1, IFT46, ALKBH8, DDX20, SPAST, RNF6, CAPN10, MLANA, CFAP276, ZNF787, CLN5, CEP68, DLX6, NT5M, SLC11A2, TAPT1,
H2BC9, STK16, ARRDC1, SOX14, TTF2, ALG1, H2BC5, LINC02716, CCDC86, ADAP2, ZSCAN12P1, PRKAB1, MKNK1, ZSCAN22, SMURF1, SMIM5, FUCA2, TPK1, YARS2, EFCAB7, DNASE2, DIS3, LOC729609, RPL10A, S100PBP,
ARVCF, TSPAN33, CEP290, HAUS8, HSPA14, VAV3, ANKRD54, DHDDS, NUDT9, CLCN3, AMACR, ATF6, MMP15, GABRR3, TMEM59L, FOXRED2, GMPR, APOH, H4C4, PDCD4, SLC22A3, AIMP2, CCN2, PEDS1-UBE2V1, SPTB,
WSCD1, FKBP10, MIR4719, HIGD2B, CHRNA5, SLC35B4, FGA, SNX13, CDC73, CIRSR, ILF2, SBF2, CCDC85A, COX7A2, NSMCE2, EEF1D, ATR, NIFK, RNF183, SLC9B1, NUP35, TDRD3, PHETA1, XPO7, PPM1L,
SRPK1, SLC20A1, WDR73, LRIG3, AKAP14, NUMB, MRPL11, LYL1, IL2RG, YAP1, PTGR2, ZNF608, MRPS22, SLC66A1, ERLIN1, LOC286114, ALDH7A1, CEP43, IL15RA, ZNF878, NFYC, SELENOM, MITF, ELF1, CFAP107,
B3GALT4, RICTOR, KPNA5, RNF113B, DNAJC19, COX17, EBNA1BP2, NUCB2, PCSK4, LEPROT, SLIT2-IT1, CC2D1B, SCN10A, GABRE, SNX18, SPAG5, DENND5A, CRIPT, POLR2M, PDE3B, KPTN, AFDN-DT, B4GALT4, THAP12, TSC1,
CYB5D2, GCSH, UBXN7, SPPL2A, RALBP1, NSUN3, ESF1, ZKSCAN8, OR8B3, GTF3C3, MIR1908, SULT1C5P, BCL7B, GNRH2, TMEM45B, PDCD5, NCOA3, TMEM11, DNAJC27, SNRK, VPS54, GTPBP8, RAB37, PITHD1, RNF217-AS1,
ARMCX3, CHD3, ATP6V1D, PRICKLE4, WWC2-AS2, SLC19A2, CLCN1, GCA, GCN1, CHID1, CDC20, BAIAP2L1, TM7SF2, ARSB, SLC35A3, SPINDOC, TP53INP2, ATG5, SLC30A5, NUP214, PMM2, TOR2A, MIR3143, TRMT61B, MTX1,
DEAF1, ARL3, RNF32, SMIM19, PPIL4, PSMG1, SLC4A11, NR1H3, PRDX2, SLC29A3, UBE2MP1, MIR4710, AMOTL2, RHEBL1, MAPK7, CSHL1, PABIR3, PLPP6, MTIF2, MIR4678, RPS28, VAMP1, TPBG, EPB41L4B, PSMA3,
TMEM167A, PTEN, FEN1, MED9, SNORA37, TATDN3, LLPH, DGCR5, RIOK1, POLR1H, PREB, ERI2, LOC100288181, H2AC25, VAV2, DUSP22, RSF1, SPOPL, NR1I2, UCA1, KANK1, USP25, CIBAR1-DT, NUP62, SS18,
PARP9, PCDH9, DISP3, SPEN, MET, AAAS, TOR1AIP1, MIR1915HG, UBE2Q1, MGA, ZXDB, TSSC4, ENO1, FOXD2, SLC25A22, TAF9, TKT, OGT, TAS1R1, SCARNA17, LSM1, ZNF772, EXOC1, NIF3L1, TMEM60,
SFT2D3, WBP2, MYOM3, NPC1, HECW2, SSX5, JAK2, ISOC2, ARL5A, GHRLOS, ATP9A, BUD23, PDIK1L, HPS4, LRRC72, PCSK7, PIK3R1, GUCY1B1, POLR3E, MIR921, PDPK1, TNKS, CLINT1, CHCHD7, GID8,
MED22, C1orf146, ARHGAP45, ZNF710, CPQ, ANKRD13C-DT, TXNDC15, ZNF407, ZNF622, SCN1A, BLTP3A, IQGAP3, AAMDC, ZNF544, UTRN, MTTP, BBX, TMEM64, MAGT1, HERPUD2, TM9SF4, LY96, POLR3A, ZNF14, EGOT,
HDAC4, MIR4734, SFSWAP, PMP22, CDC23, DYNLT4, TNNI3, MAP1B, SMARCA1, HINT1, GPER1, DDX59, SLAIN2, RBM12B-AS1, TRAPPC5, ZCCHC24, NMD3, DCTD, PTPN9, SF3A3, FLCN, TMEM14A, CALN1, ZNF883, SIRT4,
ZSWIM1, BMP2, UBE2E1, FBXL18, ARRB1, PAN3, AFF4, TGFBRAP1, CCDC180, RTEL1-TNFRSF6B, ZNF277, EFNA3, NR0B2, WWOX, ARF4, TTTY14, MIR4636, SLEAR, SLC26A6, ARPC3, FAM53C, THAP10, CARS1, INKA2, ABTB1,
SLC48A1, TSC22D2, PGAP3, CPSF1, DUSP13B, ANAPC10, MIR3654, PCDHGA1, CYTOR, CHEK1, ARID5B, SMARCA5, RYBP, ZNF260, WIPF2, MYO9B, RAB14, LSR, CNEP1R1, MIR545, ZFAS1, HNRNPH3, IGF2BP2-AS1, ASB16-AS1, BAG2,
LOC100506713, BOLA1, HSDL1, E2F6, DAPK3, UACA, FUZ, PTPN4, POLR2B, ARRDC3, LOC100134868, SNORD4B, BDNF-AS, ACOX1, HIGD2A, CYCS, MIR153-1, C3, SEPSECS, CYTH4, MIR4666A, SNORD5, SIRPG, CHMP4B, TOX4,
GFOD2, LOC730159, IFNAR2, SLC25A51, POLR3C, FHOD1, GNPDA1, SNHG10, BIN2, ALOXE3, FANCM, ERBB2, TPP2, MRPL55, ESYT1, OR8G2P, PPP4R1, ING3, CST9, ATP6V1A, IFI35, STK24, SPC24, HAO2, ACCS,
ZEB1, PLA1A, PRDM8, OR52N2, TMEM134, HFM1, TESK2, EIF6, AIRIM, BHLHA15, RBM45, TIMM17A, PTPRC, GAS5, RIN2, VPS35L, MIR23C, LMBRD1, ZC2HC1C, TMEM14C, TMEM52, MIR4713, RIN1, CRKL, SNORD110,
CSTF3, PPP6R1, FAM169A, PIP4P2, ARK2N, RSBN1, CHD4, FAM184A, SSBP2, RAP2A, LOC646214, ZFP64, SMDT1, TBC1D14, DCUN1D5, ZNF503-AS1, VPS26C, WWP2, PSAT1, KRTAP2-4, PTGFRN, PIGV, RP1L1, INSM2, RPL36AL,
DIPK1A, FAM20B, GALNT6, NUDT2, LONP1, ZNF565, WDR82, KLHL21, NAMPT, YY1, WDFY2, ABHD1, ARFIP1, SLF1, PPP2R5E, USF3, MIR4317, MIR639, MIIP, E2F5, ZDHHC16, IL22, CDON, USP15, UBE2K,
CYB5R3, PTPRVP, APOE, ZDHHC6, KMT5A, DNAJC7, ZMYM6, DLX2, TOP2B, AKR1B10, ZNF431, CTRB1, LOC100288069, INIP, TMEM87A, NAGPA, RBMS1, NFATC2, MEN1, PTPN21, ATG7, LRRC39, NDUFC2, VTRNA1-1, OR8G1,
MIR18B, PLXNB2, DPY19L4, ARF3, PDE11A, METRN, KIF3A, NGDN, ATAD5, TCP1, LRRC59, PARP3, SEMA7A, BDH1, LRP12, SNORD49A, CCNE1, DVL3, HELQ, C6orf62, EXO1, SYPL1, ZNF274, EIF5, MIR4729,
TMEM267, SRY, GINS1, PIGC, GTPBP10, ZNF837, MCCC2, BNIP1, ZNF233, KIFC3, DPF3, GLMP, COMMD6, MRPL28, HDAC9, CTTN, IQCH, PRPS2, AKAP11, SUPT6H, RPS6KC1, GSK3B, FMC1, LARP4, TET1,
AMN1, TMEM230, SNORD38A, NDUFS3, FYN, MTHFSD, KDM1B, TARDBP, RHBDD2, PMF1-BGLAP, INO80E, MTFR2, RAB34, MYO1B, OR2T33, TXNIP, ZBTB40, TMX3, GEN1, POLR1C, USO1, KIAA0040, ZNF518A, ANAPC11, CCNT2,
EOLA2, EXT1, MAP2K1, AOPEP, SP140L, EML2, MX2, PINX1, PAPOLG, MIR1265, FTO, H2AC4, NOL7, XK, ZIM2, GLIPR1, CHURC1, MIR759, TCEANC2, SUDS3, ADNP2, CNPY2, SLC1A5, LOC284632, PSMD13,
ENC1, MESP2, MFSD11, HNRNPR, TBC1D13, HMGB1, RBM18, EBPL, FHIP2A, GMEB1, PYGO2, MAT2A, ZNF414, SMURF2, MCCC1, SLC16A10, PPFIA3, RBM41, LOC100505549, MMP13, TAOK1, DCAF10, UBXN2A, ODC1, GIPC2,
SLC36A1, MNS1, SRCAP, ZSCAN23, ASAH2, CYP8B1, TMEM43, TVP23B, MOB4, OCA2, NUP98, SSX2IP, FLNC, METTL26, GHR, FBXW2, HMOX1, NECAB3, ZNF771, MIR4531, MTHFD1, ADGRB3, LCP2, SNORD33, TMEM198,
CKAP2L, MRPS33, POLDIP3, KHNYN, INPPL1, COPS3, MIR1538, CCNJ, TBC1D2B, NUP133, ZBTB44, MPP1, PHLDA2, ANGPTL4, MIRLET7D, MICALL1, FN1, EIF3L, RNU6ATAC, VANGL2, BSPRY, C8orf44, MTG2, SSH1, C1orf105,
CREG1, WRAP53, MIR92A2, MIR4442, ATF6B, PSME3, NUDT6, NECTIN3-AS1, PAPPA, MGMT, AIF1L, PRMT1, ZNF286A, PA2G4, RNF144B, RUFY3, PPCDC, TCAIM, MAN1A2, SPG7, SMIM13, GTF2IRD1, NUP43, NMRK1, CDCA8,
GNAZ, RNF43, ALS2, CEP57, TTC21A, NXPE1, PHF12, PLTP, ZSCAN16, IQCF1, GET3, DCP1B, ZFC3H1, ARAP3, C19orf53, TBX3, NEAT1, CCM2, GPR148, TUBD1, PTPN2, PANX1, MIR1272, NOA1, PNPLA6,
PURB, INTS5, NOL4L, TLCD4-RWDD3, SIN3B, GALK2, LIPK, CDH24, TMOD3, FGF11, NMBR, NVL, LOC339807, AP5Z1, TSNAXIP1, MYC, CUTA, ACSL3, TLCD1, FAAP20, ABCC11, OSBPL8, HFE, PITPNM1, GTPBP3,
PLRG1, SYCP2L, LAMP2, TOMM34, CEP170, PON3, PAG1, SIRT7, LOC440700, PCBP1-AS1, ARHGAP11B, SLC35F5, OR52K2, EFHC1, MIF, CRYBB3, VN1R10P, BAHD1, SNORD27, MIR4424, ANG, MIR4530, NFATC2IP, PMF1, PLA2G15,
TRIM23, MRPL1, CDK11B, ZCWPW1, RPS16, DAZAP1, CBY3, DYRK1A, BST2, ETF1, MIR4651, PTCD2, UCHL5, DDHD2, ADD2, RASA3, DOCK8, CSPP1, SNW1, MIR486-1, MEP1A, CLEC2D, CYTH3, TIGD4, TAX1BP1,
TMEM170A, PYY2, MATN1, EREG, SNRNP200, NCAPG2, MTM1, GFM1, SESN1, MRPS15, FLJ33581, CA13, SLC25A28, ALKBH5, GADD45B, FZD1, PPL, ZNF823, TRAPPC12, MIR4479, POLG2, MIR4268, SPHK1, CCDC12, CALCOCO1,
SNORD24, POFUT3, CPXM1, FUT2BP, FPR3, CXCL2, ZNF436, PPP1R9B, NDUFV1, OIP5, DDX25, PIP4K2C, SETD1A, MIR4781, FRRS1L, GAS6, DNAAF3, XPO1, CCT3, H4C9, RFX2, LAPTM4B, NRDC, TEX21P, MVB12A,
PGAP1, MOK, GMCL1, TCTN3, ST7-OT4, SCD, SNHG5, TIPARP, LOC399815, ZNF226, THAP9, PHF20, PURA, PLPPR5, ZNF732, SSUH2, ABITRAM, CCDC50, LOC286367, ERGIC2, RPS23, SLC22A11, MIR19B1, RAB30, WT1,
MRPS7, ST20-AS1, BPNT2, AQR, ZBTB4, RPL19P12, DBF4B, CPS1-IT1, ANAPC15, DGCR6, MTO1, MPHOSPH6, MORN1, ALKBH7, RPL37A, NT5C, HEYL, NDUFAF6, SERINC3, CUL4B, EEPD1, C1orf56, SCARNA2, WDHD1, NME1-NME2,
CYB5R2, PHF21A, CPSF4, ING2, LZTS2, LOC100129518, REXO2, CDKN1B, RBBP7, SNORA32, SKP1P2, NOP53, HSF1, RPS7, ZWILCH, CTDSPL, TTC33, TSR2, CD58, ANGPTL8, ADNP, HSBP1L1, FOXM1, LYPLA1, TREX1,
KANSL3, TADA3, NAGS, UBIAD1, ZFYVE27, NUMA1, MIR1248, SOWAHC, NDUFA9, OR10H4, SLC5A12, SCARNA13, SCRN3, ADSS1, CDC42SE2, PCMTD1, LYAR, ABCE1, EDC3, CDK17, PCDHB12, CMA1, COL12A1, MIR1307, ZCCHC10,
TTF1, OAS1, DLG5, MNAT1, GGPS1, GPR85, MIR4794, FUBP3, ZNF229, ATP2A2, HLA-E, ADPRS, GTSF1, DMTF1, IMMP1L, MIR374A, OR11H4, MIR376B, MYBL2, KLHL15, LACTB, CLDND1, ADRM1, DST, KCNH2,
YPEL5, LBX2, IPO4, PDS5A, SAR1B, SNORD113-5, MIS18A, AP3S2, GHRL, ASB6, FAM76A, MAD2L1, RNF217, LIG1, CCDC191, DRC12, CARM1, AUP1, DARS2, H2BC3, LOC100132781, EAF2, CDCA7, PKD1L2, AKT2,
IGBP1, GPR82, LPP-AS2, RPN1, H1-5, OSTM1, H1-10-AS1, SPATA13, PUS7, SLC2A8, LACC1, ZCRB1, LINC00312, MFSD12, N4BP2L2, LINC00273, MORC2, OPHN1, TPD52L1, BANF1, SPAG9, COX8A, OGFR, THAP11, SCAMP1,
PARP2, LAMC1, IDS, SNORD38B, ALG11, ATAD2B, DDX28, SEPHS1, PKIG, DDX49, LIMK2, GABPB1-IT1, CCSER2, RECQL, GNPAT, VBP1, TBX2, ST7, TYW5, KAT2B, GH2, UBL7, PTCHD4, EMC1, THUMPD1,
MED4, UBE2G2, TAF15, SP1, SLC25A24, MIR4524A, SMARCC2, MIR4437, LINC02870, DRC9, LOC100499484, SNORD36C, RAB40C, CRADD, TLE1, NKTR, TMPRSS11A, OR8D4, CUL7, DVL2, DROSHA, RPSAP52, ZFP1, SYT2, VNN1,
TAF1A, AGPS, PTPN6, FOXI3, LEMD1, PRKAB2, UBR3, HSD17B12, MTX2, SHF, RRM1, RHOA, ABCC2, FYB2, CEP72, PDXP, DLK1, ZNF460, CFLAR, OTULINL, SLC39A1, TRPC4AP, INO80B-WBP1, POLM, CXXC1P1,
RPGRIP1L, PITPNB, PNPT1, ABHD4, ZNF24, LRRC47, WNK1, CHURC1-FNTB, TRAK2, NDUFA7, CENPH, POLR2D, IFRD1, ZNF69, SARNP, MSH3, PKP4, TRNAU1AP, USP42, NEK6, THEM4, TRIM15, PCNX3, CCDC69, MIR3649,
KLF6, MIR4792, H1-10, CLECL1, MIR4271, SLC25A16, VASP, NPPA-AS1, C4orf33, RPS2, ECE2, MT2A, TLE4, CRISPLD1, SMAD5-AS1, MTOR, SVIP, MIR4677, ATG10, PSMC3IP, FIGN, KDM5C, HDGFL2, ZEB2-AS1, LOC100129361,
SERPINI1, LTBP1, PSMD2, TDO2, SEH1L, DUSP6, SRP68, SNORA71C, CERT1, SP5, DPEP2, THRB, GLG1, FBXO24, GPN3, SOD2, KCNJ9, GPC3, CCDC126, TRAPPC9, CALCOCO2, CTNNBIP1, TDG, IGSF22, CLDN4,
SLC7A6OS, PSMB8, BCL9L, PHF14, COASY, TAF10, ATP13A1, POPDC3, LUC7L2, RNF146, DESI1, COMMD9, NFX1, DLGAP5, LMF2, SLC30A8, ZFAND2B, HSPBP1, GTF3C6, JADE1, ABI1, UGT1A1, LMAN1, HNRNPD, ACTR1B,
PEX5, TSHR, WDR59, WDR41, GCNT3, RAB10, MIR2117, CREB3L4, SLC25A38, LOC646862, SUSD2, RDH14, ACOX3, TBX19, PDLIM5, SETDB1, GIMAP6, PRR19, INTS2, DCTN6, MYL6B, BHLHE40, H2AC13, MCM4, PIGW,
ZKSCAN5, LINC00471, RIMOC1, TMEM175, ZFP69B, USP21, EIF4E2, VCP, NCKAP1L, ZBED3, FLRT3, FAM76B, RBM26-AS1, SMC6, SCO2, SYK, AADACL4, ACYP1, CCDC163, ZNF547, POM121L2, MIR1468, LOC728175, ZNF160, MBIP,
EEF1E1-BLOC1S5, FAM53B, CCND2, MTMR11, LRP11, ARIH1, BTG2, LMNA, RPL23A, DHRS7, CSF1, ORC2, PPP1R35, SLC17A9, TRIM58, POLH, PPP1R2, XRN2, H3C8, OAT, DCAF7, OARD1, CRK, MAF, GAPDH,
NARS1, TRIB2, ACTN4, ASAP2, DDX1, ZBTB3, HTATIP2, SERINC1, TMEM126A, GIGYF2, AASS, MIR4646, GTF2A2, ARL15, REEP6, JRK, NFAT5, OPA1, SNORD12B, TUBA1C, UBE2G1, COLCA1, EHHADH, SPMIP8, DYRK3,
ASAP3, MIR875, ARID1B, ACVR2A, TIPE1, SNORA9, TMEM143, PSMD4, SKP1, AKAP6, ABHD18, BEND7, MIR4716, EGLN1, P2RY14, TRAPPC6A, MME, GLTP, BRCA1, BOD1L1, ZNF438, PNPLA7, H4C1, ELP2, CD8A,
ZFYVE9, LUC7L, DYSF, BIRC3, PARN, LOC100506083, MED7, MDP1, USP54, ENKD1, EIF4E, SNORA1, HBBP1, GARS1, KRTAP10-5, CDKN2B-AS1, GAB2, ODAD4, FNBP1L, GPN2, FCRL4, STK38L, CHM, CARD6, TAS2R8,
LIG4, NELFA, MEA1, CDC14B, KLHL36, CIRBP, NEDD8-MDP1, PDHA1, ADISSP, ZCCHC14, ZNF862, SP3, CDK16, QPCT, PIK3R6, TMCC2, SKAP2, LMTK2, MSRB1, NXT1, JPT1, ZNF280B, KLF1, KIF2B, ISCA2,
MIR3187, LOC100130452, MLEC, CRTAM, YAE1, KBTBD2, NOP14, PYY, OR4K17, MED26, CCDC171, ERBB4, LY6G6C, LINC02897, CBR1, EXOSC9, DOCK8-AS1, MED23, RAN, H1-3, PLEKHG6, CDK5RAP1, CCNC, DDX19B, TREML4,
HDAC1, TRAF4, GSS, CAGE1, PRDM15, CRYL1, EGLN2, TMEM109, SLC20A2, PAK6, MRPS25, NEK9, CLDN16, LOC727710, ATP5IF1, TBC1D17, NNMT, ZNF563, STATH, SELENOF, OR12D2, SPATA17, ZNF740, TSPAN17, BMF,
ZC3H15, GRB2, GPR151, H2AC17, PPM1G, SRGN, CAT, CCDC93, TOR3A, FER, PIWIL2, MS4A12, LCMT1, KLHL40, TAS2R50, LMCD1, PXDNL, IKBKB, CSRNP1, LZIC, FOXB2, CCDC122, OR4K5, FBXL12, EMD,
MYBPHL, FGGY, LOC727896, PXT1, TXNL1, PANX3, PRPF40A, TJP1, PTPN18, ANKRD13A, DCPH1, CCNYL1, EYA1, FAT1, PNLIP, SYNE3, ARFGEF2, EIF2B4, KLHL1, DCLRE1B, ZNF572, HNRNPA3, UBE4B, COX19, NAXD,
TMA7, XPO5, C12orf71, VTN, SLC41A1, MIR155, EPS8L2, CYP4F3, SKA1, TMEM243, PSAP, ASAH1, ELP6, CMAS, EEF1AKMT1, MYH13, ATP6V0A1, EID2B, OSBPL11, BCL2L1, EOLA1, MOGAT3, CNNM3, MIR554, CYB5R1,
LRRC41, ZNF48, LDHD, PRKCQ, EARS2, PRKAA1, TBCC, MRPS11, KLHDC10, DRC10, TTR, NUAK1, USF2, JUN, NUDT18, IER5, CAPS2, ZNF556, ELOC, TIGD1, PTP4A1, RBP5, NOP56, MIR4687, COPS2,
MIR326, ARAP2, RPS27, SAV1, LOC100131496, MIR3064, LOC221122, DHX36, STXBP4, SNORA52, UBE2V1, PXN, DPH1, SPRY1, TNFRSF10A, C7orf25, CETN3, KCNA2, MIR933, ERLIN2, PI4KB, IARS1, BLOC1S3, ADH6, KRTCAP2,
HERC5, PTMA, ZBTB6, FAM13A, MIR30A, WDR75, MIR3178, ANKRD30BL, COX7B, CCL15, ZNF678, GOLIM4, FAS-AS1, ELMOD3, SNAPC1, HMOX2, ZAP70, ABI3BP, TADA1, B4GALNT1, PCYOX1L, STAT1, CUL4A, NSUN6, TFIP11,
AKAP1, CARF, ARPC1A, DGAT2L6, TTC28-AS1, SERPINA13P, ENHO, APOL1, EBP, IKBKG, RCN2, TIMM29, INTS7, BLVRA, TRIM6, TSKU, PRPSAP1, ZNHIT2, RNU11, INTS6, MPV17, ITPR1, BBS7, TOGARAM1, ZNF77,
NUAK2, ANO2, PCYT1A, DMXL1, MIR4755, CORO7, IFT52, LRIG2, PRXL2B, NYNRIN, MANBA, PRPF40B, HOXB6, TXNRD3, ATP6V1G2, FHIT, ATG4D, TMT1A, TP53BP2, SUN5, GAMT, CHAF1B, STARD9, MBTD1, PCID2,
ZNF750, ZC3HC1, KLF3, GALE, MRC2, ZBED6, RALGAPB, CNNM4, NAPEPLD, TDP2, TERC, RPL9, ZNF549, CCN1, CDK13, TMED1, GREB1, LOC100506746, AGFG2, SF1, PHACTR4, PPP4R3B, FKBP5, ADM, MFN2,
FBXO16, ROCK2, CBX6, TNFAIP1, ALX3, POLR2E, TRAT1, MIR3616, DCTN3, RFX1, RAB18, SNORA10, NEK2, LCN2, YIPF2, BMPR1A, TSC22D1, MIR4426, NOP58, FABP1, SNORD18A, MIR3198-2, SNORD49B, RPS15, H2BC17,
SHMT1, ARHGAP19, RNF114, NPC1L1, NPHP3, RANBP10, TUBB3, SREK1, MIR3924, CACNA1S, USH1C, SLC7A7, AADAT, TKFC, COX15, ABCD3, DNMT3A, ACP1, KCNA7, DCAF1, GNAI3, APMAP, PPP1CB, LANCL1, LASP1,
RPRD1A, MS4A8, IQCN, CRLS1, TRAPPC2, TNRC6A, KLC4, H2AC2P, LPIN1, OR2A2, VPS26A, EIF2B5, C11ORF48, PDE4D, GSG1, SAE1, FGD2, C2orf76, KIZ, TTLL5, LOC100130451, KDM4C, SENP3, COIL, FLJ36777,
LRP8, CDS2, TEX14, ALKBH3, ANXA9, UGT8, PHC2, NMT1, FUCA1, CCDC90B, ZNF300P1, SORD, SPTLC2, PCDHB11, SPINT2, PTGR1, ZNF655, DCAF12L2, RUNX3, MIR3935, EWSR1, DISC1, UFD1, MIR20A, WDR44,
SPDL1, MIR4664, PCNA, ADAR, GNG3, MX1, RIOK3, RAB3A, RPL28, SPOCK1, RAB1B, CRYBB1, PLXDC1, GEMIN2, KPNA2, TNFRSF8, MAFF, SNORD94, LINC01546, GNPTAB, MXRA8, PPAT, TPST2, MIR3606, IFI27L1,
SCARA5, LOC100507217, PABPN1, POU2F3, GPT2, TRIM5, FLJ30679, FBXL13, SNORA21, FOXN2, TRIM25, THEMIS, COPZ1, PADI4, AFG2B, BLOC1S5, GINS3, ZNF559-ZNF177, MALAT1, GSK3A, VRK2, LRRTM2, ZNF219, PRDM4, FOSL2,
LINC00410, RPS27A, EHD1, POC1A, TMEM33, RCOR3, ATG2A, CIMAP1B, MEIS2, H3-3B, KIAA1143, CD2AP, TTK, DUSP16, ATG16L2, ZNF425, KRTAP5-9, INKA1, ZNF584, GLB1L, GANAB, BLM, TTC5, NFE2, PIGF,
PRDX5, ZNF724, CLDN6, SNORD30, VPS39, ZNF700, NIP7, SRA1, BHMT2, MIR663A, NOP9, RINT1, CTSB, MIR4672, HDGF, SRP19, ZNF420, KIAA0513, AP2B1, S100Z, GOLGA5, FITM1, ZNF516, PABPC1, MIR487B,
STK10, SPATA16, DOCK5, PNRC1, AGAP3, USP6NL, CA5BP1, HNRNPU, TRIM45, RIPK2, MTNAP1, DESI2, STX4, FAM222A, SH3GL1, DIMT1, SPATA12, ATG4B, SLC25A20, P4HA1, LPP, POU2AF3, LOC339593, RIPPLY2, ATF7IP2,
STKLD1, ATPAF1, PRDM1, U2SURP, KXD1, MTMR14, F11, ZNF569, WBP1, COPS8, C18orf63, PKM, YTHDC2, EED, FLJ21408, TIMM9, RNF13, LYPD2, NSDHL, INTS4, LOC100132356, URB2, RNF34, EIF4EBP3, CCDC146,
MYO18A, SLC7A5, KIAA0825, ATP6V0A4, BICDL1, GMDS, CUTC, SNX1, C11orf58, SLC35G2, PLPP5, ALDH1B1, GLO1, IDI1, MIER1, CASP2, RBM23, CRTAP, ABI2, ALG14, RAD21L1, YJU2B, RAPGEF6, UGP2, MIR580,
F2RL3, KCNH4, KCTD5, OR56A5, ZNF791, RAB17, CPED1, SMYD3, ZEB1-AS1, GCLM, TOB1, FAABTP, SNRNP48, HSPA4, GPR39, STEAP1B, PTRHD1, BKGD, HILPDA, UROS, RAD51AP1, TMEM92, MIMS2, ACSS2, M6PR,
NDUFV2, OR7E14P, UBQLN2, FBXO8, SLTM, CITED2, ALAD, NDUFB10, PRTG, YPEL4, RPS10, DNAAF1, CRIM1, SRC, ALDH9A1, KRTAP6-2, MED18, BTK, TXNDC2, COL4A1, MIR4703, AMOT, NUF2, MELTF, ANO10,
MIR4256, DNAJC2, RAMP1, KIF13A, LY75, ARHGAP35, ZNF639, HEATR5A, SYMPK, ZBTB46, ELOVL5, AP3M2, USP43, MICAL1, TEC, SRSF2, HGSNAT, SNRPG, IL17RE, HOXC4, SRP54, SKIC8, UGGT1, SHFL, BZW1
